Organism: Homo sapiens
Source: Enrichr library Tissue Protein Expression from Human Proteome Map
Set type: proteins with high abundance in a cell line or tissue by mass spectrometry
Resource: http://www.humanproteomemap.org/index.php

Genes (300):
TTYH2, FRAT2, AGBL3, RNF145, DNASE1, TMC5, IL7, ZNF285, SPATA31A5, HS3ST1, GAL3ST4, LCN15, ZC3H12B, CAMKMT, CPED1, STMND1, BRCA2, USP1, GFRAL, MIER2, ADAM19, PAX7, RET, TMEM221, LRRC24,
RSPH10B, SMIM15, DEFA5, SPIN2B, TMEFF2, SECTM1, TCEANC2, NFIL3, GUCA2A, IFNAR2, FAM43A, FSTL3, SLC15A1, PBX4, TOGARAM2, KBTBD13, NOTUM, SCGB3A1, ZSWIM2, FIGLA, EMID1, MLN, SLX4IP, CD1E, SOX15,
RANBP3L, LRIT3, GRHL3, HS3ST5, MINAR1, TMTC4, CCL15, FAM217B, LOC646021, VGLL2, RGS5, UBAP1L, TRPM5, LCT, PLA2G12B, MAMDC4, STRA13, FAAP24, SCGB1A1, ADGRG6, OR6N1, GHRL, KEL, UNC79, ACER3,
DISP3, PRAP1, IFNLR1, SLC35E2A, SPATA31A6, SULT6B1, TMEM229A, WFDC2, MICAL2, TTLL13, NETO1, TNFSF10, SIRT6, PRL, SOX18, ALKBH6, DIO2, LHB, EFHB, ANKRD55, CCDC169-SOHLH2, WFDC8, ALPI, GDF9, ZCCHC13,
HPS4, SLC22A14, ASB15, ZNF583, GOLGA8J, SCGB3A2, SLC37A3, PCSK5, ZNF260, SLC1A7, BEND5, LMO4, MUC17, NR1D2, GJB4, REG4, SLC39A5, CHP2, IL32, SOAT2, GCNT7, PDZD9, KIF26A, LIPC, IQCK,
SPATA31A1, CIMAP2, TXK, SLC7A9, TBATA, SPATA31A7, RAB7B, RAD51D, EIF2AK3, UHMK1, GUCA1C, CPLANE2, SMIM11, KIR3DL1, MMS22L, ZNF620, SLC66A1LP, ZNF561, OBP2A, MOGAT2, TRIML2, TNFRSF12A, RAD51AP1, TRPC4AP, SLC26A5,
ABCG8, GLI2, FRAT1, BCLAF3, MARVELD3, POLH, ANKS4B, IL1RAPL2, FIBIN, UPK3BL1, IL17C, QRFPR, MYOD1, LOC100130811, ZBED6, PGLYRP4, GPR20, COL9A1, ZBTB25, NR1I3, ZNF345, RSPH10B2, TMC1, CTDSP2, CYP4Z1,
PSKH1, OR2T5, CLDN2, SLC6A20, ZNF541, TLR5, HSD17B14, STC1, HNF1A, SPMIP4, RYK, GLI3, LMO3, TCN1, MAGEF1, SPHKAP, ADRA2B, TNS4, MZF1, IL10RA, IZUMO2, TFF1, EPSTI1, MMP24, STIL,
CACNA1G, DAB1, MEP1B, BMP7, GARIN2, HOATZ, SOCS7, CST6, COL9A3, MTRNR2L10, HMHB1, PANX2, MEIG1, KLHL9, CENPM, SSTR1, TMEM184B, AKAP14, TTC22, NLRP10, DYRK2, CYP4B1, HNF4G, ADARB2, TMEM98,
KCNS3, FLVCR1, TRPC5, TLCD3A, ASAH2, ZNF566, SLC5A9, FOXR1, MN1, KCNMB2, SLC35E2B, SLC5A4, NPR3, ZNF239, ZNF829, ULK2, CEP95, PRDM15, TCEAL8, CRB3, LONRF1, FAM193B, SPATA31A3, CALML4, PP2D1,
ASAH2B, MXRA8, MALL, CCL18, ALLC, P2RY11, CHST13, GCM1, SOX7, NTS, OBP2B, ADAMTS2, GPR101, CATSPERZ, KLHL30, TEX35, FBXO34, RBM48, ZNF496, NCR3, RORA, ZNF404, ZNF26, AQP7, STC2,
FGFBP3, ZNF589, GPC3, LCN9, GHRH, RAPGEF5, KCNK10, TRIM66, DEFA6, XAGE1B, SOX17, FHDC1, GPR22, SLC9A3, DUS4L, SELENON, PKHD1, RAMP2, TREH, ODF2L, ADGRD2, ADGRG7, SPIN2A, GINS2, ZNF470

Gene list: fetal gut
